extracellularly glutamate-gated chloride channel activity
Rattus norvegicus, Gene Ontology annotations

Enables the transmembrane transfer of a chloride ion by a channel that opens when glutamate is bound by the channel complex or one of its constituent parts on the extracellular side of the plasma membrane.

Identifier: GO:0008068
Synonyms: extracellular-glutamate-gated chloride channel activity
Parent terms: is a extracellularly glutamate-gated ion channel activity; is a chloride channel activity; is a ligand-gated monoatomic anion channel activity
Aspect: molecular function
Evidence codes: ISO sequence orthology

Genes annotated directly (2):
- Slc17a7 (solute carrier family 17 member 7): enables, ISO
- Slc1a7 (solute carrier family 1 member 7): enables, ISO
